Organism: Mus musculus
Source: miEAA, miRPathDB GO Biological process mature

microRNAs (1):
- mmu-miR-3964

microRNA set: regulation of short-term neuronal synaptic plasticity
